# regulation of asymmetric cell division

Organism: Canis lupus familiaris
Source: Gene Ontology annotations
Aspect: biological process
Evidence codes: IBA biological aspect of ancestor; IEA electronic annotation

Any process that modulates the frequency, rate or extent of asymmetric cell division.

Genes annotated directly (1):
- INSC (INSC spindle orientation adaptor protein): involved in, IBA; IEA

Identifier: GO:0009786
Parent terms: is a regulation of cell division
Regulates: regulates asymmetric cell division
